Organism: Homo sapiens
Source: Enrichr library GO Biological Process 2026
Set type: genes annotated to a Gene Ontology biological process
Resource: http://www.geneontology.org/

Genes (18):
- HM13 (histocompatibility minor 13)
- DERL1 (derlin 1)
- SEC61B (SEC61 translocon subunit beta)
- FAF2 (Fas associated factor family member 2)
- SYVN1 (synoviolin 1)
- VCP (valosin containing protein)
- SELENOS (selenoprotein S)
- ERLEC1 (endoplasmic reticulum lectin 1)
- DERL2 (derlin 2)
- OS9 (OS9 endoplasmic reticulum lectin)
- SEL1L (SEL1L adaptor subunit of SYVN1 ubiquitin ligase)
- TMEM129 (transmembrane protein 129, E3 ubiquitin ligase)
- HSP90B1 (heat shock protein 90 beta family member 1)
- NPLOC4 (NPL4 homolog, ubiquitin recognition factor)
- AUP1 (AUP1 lipid droplet regulating VLDL assembly factor)
- AFG2B (AAA ATPase AFG2B)
- HERPUD1 (homocysteine inducible ER protein with ubiquitin like domain 1)
- UFD1 (ubiquitin recognition factor in ER associated degradation 1)

Gene set: Retrograde Protein Transport, ER to Cytosol (GO:0030970)
